Relations of Homo sapiens TMEM115 in MSigDB transcription factor motif sets, through Pathway Commons

TMEM115 has its expression controlled by FOXA1; IRF7; NR3C1; NRF1.